# GBX2 (gastrulation brain homeobox 2)

Organism: Homo sapiens
Source: ChEA3 tissue library, fibroblast
Content: genes co-expressed with the factor in samples of this tissue

Co-expressed genes (300):
OR7E47P, HBBP1, NPY, WFDC1, NSG1, PCSK6, KRTAP17-1, AFAP1L2, ITGA8, MCAM, P3H2, TMEM176A, ACKR3, GALNT18, TGM2, NKX2-3, TRPM2, PLAT, DLL4, AC006960.5, AC104389.1, TRBJ2-6, IL4R, C1QL4, LYPD1,
PDGFB, HBG2, REEP2, TMEM176B, NKX3-2, PITX1, ADAMTS19, EDN1, COCH, OR5C1, SLC14A1, EFCC1, MGAT3, KRT40, DPPA4, GGT1, WDR74, MTND5P1, LSM14B, KCNH1, SCN3A, HSPA2, H1-4, H2BC12, H3C8,
H1-2, OR52A4P, LPAR3, H2AC11, H1-5, PPME1, OR7H2P, DHRS2, OR7E19P, H2AC13, MCM2, STOX1, ALYREF, IGF2, H2BC5, HOXB1, OGFR, LMNB2, GON4L, TSHB, LMNB1, UBE2SP1, H2BC18, RP1-34B20.21, H2BC8,
H3C15, H3C14, OLIG3, RP11-73B8.2, FTCD, FRG2EP, SLC4A1, MRGBP, ZNF699, FEM1A, NKX2-1, MAPK9, ZNF727, GFRA1, RP11-312J18.5, CFAP251, NEDD9, PKMP1, PFKP, THAP12P8, SLC9A3P2, CHRM3, H3C10, TBX2, PAGE2B,
TCF21, MYBL2, H3C12, ZNF723, ZFP30, DDX27, PPIAP31, SNRPB, CLPTM1L, DENND2A, PDCL2P2, ZNF98, H2BC13, PRPF6, DDX43P3, SSBP3, ADRM1, GALP, RAB43, CEP72, H2AC19, NBPF3, MSH6, H3C7, UBE2MP1,
PFDN6, SFTA3, H2AC6, RP3-375P9.2, MSH2, H2BC9, CEP131, BAMBI, F3, H2BC27P, MAPRE1, UBE2SP2, HK2, RRP1, LIG1, PLAU, EIF3B, RP11-561N12.2, SP5, POLD1, DIDO1, RIPOR3, SUMO2P6, RP11-164H5.1, RPL13P2,
H3C3, NKX2-8, CTB-50L17.10, INMT, AHCY, TTL, KIFC3, CTD-2347I17.1, LOC102723475, ZNF479, CCT6A, ZNF729, RP11-140L24.4, RP11-193H5.2, BMP2, AC002310.11, CMKLR1, ZNF733P, H1-10, PSG9, TSPAN15, TAF4, RPS10P27, RPS4XP6, VDAC1P5,
RBM38, DCAF15, CCT5, RPRD1B, ZNF676, HNRNPAB, PDPN, WI2-2373I1.1, CNTN4, PLEKHJ1, GID8, DPEP1, MCM7, UHRF1, RTEL1, CTD-3105H18.16, ZNF787, KRT18P42, H2BC11, RPS10-NUDT3, NPM1P31, CD274, RP11-296A16.1, ZNF493, HSP90AB3P,
RBM42, SLITRK6, ZNF730, FBXL16, SLC2A1, PKMYT1, RPL7AP6, CHCHD3P3, H2BC4, RP11-490H24.5, H2AC18, IBA57, CYGB, KIFC1, TEX19, ESCO2, NEURL1B, VDAC1P8, CTC-281F24.2, RCC1L, RPL36A-HNRNPH2, PPM1B, H2AX, TAP2, H1-3,
BANF1P3, PSG2, XRCC6P4, CADM4, KRT8P44, UBBP4, GGA1, NRTN, TPI1P1, TP53AIP1, ALPG, LAMA5, GSTA1, UBA2, H4C14, NPM1P45, MCM3, OR7H1P, ANKRD1, PLCG1, KIF22, WDR76, RP11-32B5.1, SENP3, XRCC6P2,
H2BP2, PGAM5, TRIP13, PVR, UNC5C, PDLIM1, RP11-274B21.12, NONO, LBH, KCTD5, SART1, NSUN2, SALL3, EPHA2, MATN4, RP11-637O19.3, RP11-759L5.2, GRK6, ZNF354B, OXA1L, AJUBA, RP11-175P19.2, RPL13P12, LEF1, RP11-501C14.9,
HNRNPA3P14, NKAIN4, SRF, RP11-533F5.2, SORT1, MESTP3, PRPH, SKP2, TEAD3, ZNF679, DAPK3, LHX2, EPB41L2, RP11-153M3.1, AC092569.2, RP11-110J1.2, SUMO3, CAP1P2, COLEC10, ZNF653, AJAP1, TRIM28, PACSIN2, H2AC16, TK1
